GO term: inositol trisphosphate phosphatase activity
Species: Danio rerio
Database: Gene Ontology annotations
Description: Catalysis of the reaction: myo-inositol trisphosphate + H2O = myo-inositol bisphosphate + phosphate.
Identifier: GO:0046030
Synonyms: IP(3) phosphatase activity; IP3 phosphatase activity
Parent terms: is a inositol phosphate phosphatase activity
Child terms with annotated genes: inositol-polyphosphate 5-phosphatase activity (10)
Aspect: molecular function
Evidence codes: IBA biological aspect of ancestor

Genes annotated directly (3):
- inpp5jb (inositol polyphosphate-5-phosphatase Jb): enables, IBA
- inpp5ka (inositol polyphosphate-5-phosphatase Ka): enables, IBA
- inpp5kb (inositol polyphosphate-5-phosphatase Kb): enables, IBA

Further genes annotated to more specific terms (9):
inpp5a, inpp5b, inpp5e, inpp5ja, inpp5l, inppl1a, inppl1b, ocrl, synj1
